Organism: Caenorhabditis elegans
Source: WormBase anatomy annotations

Genes expressed here (5):
- egl-18 (Putative transcription factor egl-18): WBPaper00004833
- nhr-2 (Nuclear hormone receptor family member nhr-2): uncertain, WBPaper00002779
- elt-6 (Transcription factor elt-6): WBPaper00004833
- hlh-2 (Helix-loop-helix protein hlh-2): WBPaper00002826
- hcp-3 (Histone H3-like centromeric protein hcp-3): uncertain, WBPaper00005281

Genes expressed here: WBPaper00040986 (18):
B0310.2 C25D7.10 ceh-21 ceh-41 ceh-43 dhhc-10 die-1 dpl-1 egl-27 fkh-4 lin-26 moe-3 myrf-2 pbrm-1 R144.3 saeg-2 sup-37 T22C8.3

Structure: ABalaappp
embryonic cell
Identifier: WBbt:0006683
Parent terms: is a embryonic cell
